# PE(20:5(5Z,8Z,11Z,14Z,17Z)/22:0)

Organism: Homo sapiens
Source: Harmonizome dataset HMDB Metabolites of Enzymes
Set type: metabolite
Association: protein-metabolite associations by manual literature curation
Measurement: association by literature curation

Genes (42):
ABHD4 ATP10A ATP10B ATP10D ATP11A ATP11B ATP11C ATP8A1 ATP8A2 ATP8B1 ATP8B2 ATP8B3 ATP8B4 ATP9A CEPT1 NAPEPLD PEBP1 PEBP4 PEMT PISD PLA2G10 PLA2G12B PLA2G1B PLA2G2D PLA2G2E
PLA2G2F PLA2G3 PLA2G4A PLA2G4B PLA2G5 PLA2G6 PLD1 PLD2 PLD3 PLD4 PLSCR1 PLSCR2 PLSCR3 PLSCR4 PLSCR5 PLTP SELENOI

Link: http://www.hmdb.ca/metabolites/HMDB09468
